Nxnl1
Mus musculus, miEAA, miRTarBase mature

microRNAs (3):
- mmu-miR-3089-5p
- mmu-miR-1199-5p
- mmu-miR-1195
